Organism: Homo sapiens
Source: Enrichr library Rummagene kinases
Set type: gene sets mined from supplementary tables of open-access papers
Resource: https://rummagene.com/

Genes (19):
- ALK (ALK receptor tyrosine kinase)
- BRAF (B-Raf proto-oncogene, serine/threonine kinase)
- CD274 (CD274 molecule)
- CD74 (CD74 molecule)
- EGFR (epidermal growth factor receptor)
- ERBB2 (erb-b2 receptor tyrosine kinase 2)
- FGFR1 (fibroblast growth factor receptor 1)
- FGFR2 (fibroblast growth factor receptor 2)
- FGFR3 (fibroblast growth factor receptor 3)
- KRAS (KRas proto-oncogene, GTPase)
- MET (MET proto-oncogene, receptor tyrosine kinase)
- NRAS (NRAS proto-oncogene, GTPase)
- NTRK1 (neurotrophic receptor tyrosine kinase 1)
- NTRK2 (neurotrophic receptor tyrosine kinase 2)
- NTRK3 (neurotrophic receptor tyrosine kinase 3)
- PDCD1LG2 (programmed cell death 1 ligand 2)
- PDGFRA (platelet derived growth factor receptor alpha)
- PIK3CA (phosphatidylinositol-4,5-bisphosphate 3-kinase catalytic subunit alpha)
- RET (ret proto-oncogene)

Set: PMC10251100-tau-12-05-761.pdf-0-ROS1 ROS1
Study: PMC10251100
